Endothelial cell, Salivary gland
Homo sapiens, CellMarker 2.0

Cell Ontology: CL:0000115
Papers: DIAPH1 Variants in Non-East Asian Patients With Sporadic Moyamoya Disease. JAMA neurology 2021 (PMID 34125151)
Tissue: Salivary gland
Condition: normal

Marker genes (2):
- CDH5 (cadherin 5): experiment (PMID 34125151)
- PECAM1 (platelet and endothelial cell adhesion molecule 1): experiment (PMID 34125151)
